microRNA set: NAGPA
Species: Homo sapiens
Database: miEAA, NPInter precursor

microRNAs (2):
hsa-mir-29c, hsa-mir-6838
